# protein targeting to vacuole (GO:0006623)

Organism: Mus musculus
Source: miEAA, GO Annotations indirect mature

microRNAs (18):
mmu-miR-1187, mmu-miR-1198-5p, mmu-miR-124-3p, mmu-miR-15a-5p, mmu-miR-17-5p, mmu-miR-26a-5p, mmu-miR-297a-5p, mmu-miR-297b-5p, mmu-miR-297c-5p, mmu-miR-466a-5p, mmu-miR-466d-5p, mmu-miR-466e-5p, mmu-miR-466i-5p, mmu-miR-466k, mmu-miR-466l-5p, mmu-miR-466p-5p, mmu-miR-511-3p, mmu-miR-9-5p
